Organism: Homo sapiens
Source: Human Phenotype Ontology gene annotations

Genes with this phenotype in their diseases (2):
- SMARCD2 (SWI/SNF related BAF chromatin remodeling complex subunit D2): specific granule deficiency 2 (OMIM:617475, 4/4)
- CEBPE (CCAAT enhancer binding protein epsilon): specific granule deficiency 1 (OMIM:245480, 2/2)

Phenotype: Absent neutrophil specific granules
Lack of specific granules in neutrophils.
Identifier: HP:0012551
Parent terms: is a Abnormal neutrophil morphology
Child terms with annotated genes: Absent neutrophil lactoferrin (1)
